Organism: Homo sapiens
Source: Harmonizome dataset GeneRIF Biological Term Annotations
Set type: biological term
Association: gene-biological term associations from literature-supported statements describing functions of genes
Measurement: association by literature curation

Genes (10):
- CEP126 (centrosomal protein 126)
- CPLANE1 (ciliogenesis and planar polarity effector complex subunit 1)
- CYGB (cytoglobin)
- MT-TS1 (mitochondrially encoded tRNA serine 1 (UCN))
- RTKN (rhotekin)
- SEPTIN11 (septin 11)
- SEPTIN4 (septin 4)
- SEPTIN9 (septin 9)
- SPHK1 (sphingosine kinase 1)
- TIMP2 (TIMP metallopeptidase inhibitor 2)

Gene set: amyotrophy
